# mantle zone of AStr

Organism: Mus musculus
Source: Enrichr library Allen Brain Atlas
Set type: genes expressed above or below the brain average in a brain structure
Resource: http://www.brain-map.org/

Up-regulated or higher (301):
Dock10, Sh3bp1, Gabra2, Wfdc2, L2hgdh, Crhr2, Lsm6, Acaa2, Tmem72, TP53BP2, Wfs1, Cd6, Tmem138, Prph2, Prph, Diablo, Dpy19l3, Cryzl1, C1ORF85, Efnb1, Ovgp1, Abca8b, Prkacb, Cab39l, Efs, Slc30a7,
Npc2, Man1a, Xrcc6, Snrnp27, C11ORF96, Klf5, Ascc2, Vps54, Efna1, Slco2b1, CDK11A, Phc1, Chmp1b, C11ORF97, Crnkl1, Pde10a, C1ORF123, Kptn, Vldlr, Siglecg, Slc15a1, Pla2g5, Riok3, Elk3, Doc2b,
Otx2, Adgra2, Arhgap19, Bnc1, Cd80, Ror1, Stim1, P2rx7, Blcap, Prr15, Meaf6, Rdh5, Polr2k, Spink8, Prlr, Necab1, Ggh, C10ORF90, Lpcat3, Eif2ak3, Fam110c, Pnmt, Psph, Slc22a14, Lcmt1,
Abcb10, CYP3A5, Arx, Ptprc, Gm2a, Cwc22, Serpina6, Irak4, Npy2r, Cpsf3, Acss3, Glt8d1, Filip1, Ppp1r9a, Araf, Slc26a2, Crtc2, Rpl21, Snu13, Spg21, P2ry12, Col6a1, Bmp3, Otof, Lypd1,
Chl1, Mertk, Camk1g, E2f3, Spata13, Gmip, Snai2, MGC50722, DEFB116, Mfge8, Rasgrp2, Selplg, Tecta, Tacr1, Acvr2a, Plxna2, Higd1b, Bst1, Tmprss7, Tmem9, Klk9, Trp53i11, C12ORF66, Pbx3, H1f8,
Helb, Qtrt1, Cdo1, Gprin3, Gpr83, Pard3, Trpc4ap, Cnih3, Prr3, Prrx1, Nat14, Csf3r, Exd1, Zfp473, Kcnip2, Slc2a10, Pax6, Adcy5, Ssbp2, Tekt4, Rrs1, Ddx27, Smarcc1, Gps2, Ankfn1,
Gas2l3, Cep55, Dnajc24, Cpa3, Gpr171, Dab2ip, Gpr88, Mindy4, Htr1b, Col9a3, Tomm70a, Mbtd1, Slc5a3, Gcm2, Penk, Ar, Flt3l, Fndc3a, Plscr3, Otulinl, Odad3, Npat, Xpr1, Csrnp2, Tgm6,
Npl, Gad2, Abl1, Fgf14, Rps6ka2, Bcl3, Fhl1, Rcn1, Mms19, Pdyn, Dlx6, Rprd1a, Clip4, Ltv1, Pbxip1, F5, Fbxo46, Cpne5, Blnk, Pif1, Nagk, Pcolce2, Thoc3, Twf2, Chchd6,
Ephx2, Zfp92, Lamb3, Junb, Mdp1, Gstz1, Dkc1, C1ORF86, Cd68, Fgd2, Emx2, Slk, Kl, Msx1, Drp2, Pgbd1, Nxph2, Kcnk18, Cpne2, Tceal5, Fzd10, Catsperb, Traip, Or51i1, Gal3st1,
Sesn3, Gemin4, Calml4, Armc9, Mphosph6, Smarcd3, Lmo7, Trub1, Scml4, Mef2b, Pcgf1, Zfp830, Runx3, Cep70, Scn5a, Dmc1, Kcnh6, Rps6ka5, Ulbp1, Mrps5, Vcam1, Col7a1, Gcn1, Dhx34, Tac2,
Cd28, Ptpdc1, RNASET2, Insyn2a, Rgl1, Gpr101, Sox8, Itgb2, Ikzf3, Ecel1, Lag3, Ssr3, Folr1, Hgf, Traf1, Cfap65, Drd1, Rgs9, Nras, Nfu1, Fxyd1, Xpo7, Ttr, Kif23, Zfp667,
Or11h6, Klf8, Adora2a, Ric8b, Rsph4a, Tmem237, Thbs3, ZNF280B, Sulf1, Slc4a5, Ptpn6, Six3, Lancl2, Drd2, Cox18, Aven, Rarb, Nudcd3, Shmt1, Stk26, Bcorl1, Rgs2, F13a1, Rbsn, Ilf2

Down-regulated or lower (300):
Abt1 Adad2 Adam11 Adamtsl4 Agtrap Aifm1 Anxa4 Anxa5 Apoc2 Arhgap12 Arhgef10l Arpc2 Atg4a Atpaf2 B3gnt5 B4galnt2 Bend5 Bpifa1 Brf2 C14ORF80 C15ORF52 C16ORF52 C1ORF174 C1ORF52 C20ORF196
C2ORF49 C7ORF62 C9ORF41 Cabp4 Carmil2 Casp9 Ccdc120 Ccl17 Ccne2 Cd14 Cdk15 Cdk2ap2 Cdkn2b Cdr2l Cdx4 Chchd1 Chrna3 Chtf18 Clcn7 Clock Cntn6 Cox7b Coxfa4l2 Cpne1 Cpsf2
Creb3l1 Crlf2 Crygn Ctif Ctrl Cyb5d1 D2hgdh Dcun1d4 Ddx11 Decr1 Dennd4b Dgat1 Dhrs7c Dlx5 Dtwd2 Eif2s2 Elmod2 Emp3 Ephb3 Epyc Erc1 Ermp1 Fabp12 Fam170b Fam78b
Fcgr2b Fcrla Fgf23 Fig4 Fmo3 Folr2 Fut7 Gba1 Gch1 Gdf15 Ggct Golgb1 Gpc2 Gpr179 Gpr65 Grhl2 Grid2ip Gtpbp8 Gtse1 H1f3 Hacd1 Hao1 Hck Hivep1 Hormad1
Hoxa10 Hoxb6 Hs3st3a1 Hus1 Ibsp Igbp1 Ighmbp2 Il15ra Il17rb Incenp Insl6 Ints4 Invs Irf7 Irx4 Itga7 Jkamp Kcne5 Kcnip1 Kcnip4 Kcnj11 Kcnj8 Kdm2b Kdm4d Klf15
Klhl1 Klk6 Klkb1 Krtcap3 Lamtor3 Larp4 Lats1 Lctl Lhx5 LOC102723899 Lpcat1 Lrig1 Lrig3 Lrp2bp Lrrc20 Mab21l2 Mapkap1 Mcc Meox2 Mga Mier1 Mkrn2 Mkrn3 Mmp3 Mmp7
Mul1 Mxd3 Myf5 Myh13 Ncf4 Nfatc1 Ngrn Nkiras2 Myc Nos2 Nrbp1 Nt5c1a Nubp2 Nup42 Nus1 Or10q1 Or10v1 Or52b4 Oxa1l P2ry10 Pacsin3 Padi2 Pak4 Pappa2 Pdcd2l
Pdik1l Pex13 Pfdn4 Pglyrp2 Phospho1 Pias3 Pign Pik3ap1 Pik3c2g Pilra Pip5kl1 Pla2r1 Plcb4 Pld5 Plekhm3 Plscr5 Poldip2 Pou2f3 Ppp1r14d Ppp1r3f Ppp4c Prdm14 Prkca Prodh2 Prpsap2
Prrx2 Psmg3 PTPN20B Pus7l Pmp22 Pym1 Rab33a Rab38 Rab39b Rad17 Rasip1 Rbbp5 Rbm27 REG1A Reg3g Rgmb Riok1 Rnf144a Rnf166 Rpp30 Rtn4ip1 S100a4 Sall4 Samd10 Sass6
Scand1 Scrn2 Scrt2 Senp5 Sfn Sfrp2 Sftpc Shcbp1 SIAH1 Sigirr Slain2 Slc25a39 Slc26a3 Slc61a1 Slc7a6os Smarcd2 Smc1a Snx19 Sowahb Sox15 Spice1 Srprb St18 Stambpl1 Styxl1
Sufu Suox Tcf7l1 Tektl1 Tespa1 Thap1 Timm10 Tll2 Tm9sf4 Tmem169 Tmem89 Tmf1 Tnni3 Tomm40l Tonsl Tpcn2 TPD52L3 Tpra1 Traf5 Trim68 Trip11 Tspan6 Tstd2 Ttf2 Ttll12
Ttn Uap1 Ubash3a Ube2e2 Ubqlnl Ubxn2a Ufsp2 Urod Usp39 Utp3 Vars1 Vash2 Vwce Vwde Wdhd1 Whamm Zbtb25 Zbtb5 Zbtb7b Zc4h2 Zcchc17 Zfand2a Zfp622 Zfp750 ZNF449
